left ventricular hypertrophy
Homo sapiens, Harmonizome dataset GAD Gene-Disease Associations

Set type: disease
Association: gene-disease associations curated from genetic association studies
Measurement: genetic association by data aggregation from genome-wide association and other genetic association studies

Genes (24):
ACE2, PON2, BDKRB2, SLC22A5, PPP3R1, PPARG, CPT1B, CPT1A, ADCY6, ACE, NOS3, PON1, TNFRSF11B, ATR, CCR5, TGFB1, TNNT2, AGTR1, CPT2, MTHFR, CYP11B2, ADRB1, AGT, GNB3
